fructose 2,6-bisphosphate metabolic process
Schizosaccharomyces pombe, Gene Ontology annotations

The chemical reactions and pathways involving fructose 2,6-bisphosphate. The D enantiomer is an important regulator of the glycolytic and gluconeogenic pathways. It inhibits fructose 1,6-bisphosphatase and activates phosphofructokinase.

Identifier: GO:0006003
Synonyms: fructose 2,6-bisphosphate metabolism
Parent terms: is a organophosphate metabolic process; is a carbohydrate derivative metabolic process
Aspect: biological process
Evidence codes: IBA biological aspect of ancestor; IEA electronic annotation

Genes annotated directly: involved in, IEA; IBA (4):
SPOM_SPAPB17E12.14C, SPOM_SPAC222.13C, SPOM_SPAC144.17C, fpb26
